Organism: Macaca mulatta
Source: Gene Ontology annotations
Aspect: biological process
Evidence codes: IBA biological aspect of ancestor

Genes annotated directly: involved in, IBA (7):
- EXOSC2 (exosome component 2)
- EXOSC3 (exosome component 3)
- EXOSC4 (exosome component 4)
- EXOSC5 (exosome component 5)
- EXOSC7 (exosome component 7)
- EXOSC8 (exosome component 8)
- EXOSC9 (exosome component 9)

GO term: U4 snRNA 3'-end processing
Any process involved in forming the mature 3' end of a U4 snRNA molecule.
Identifier: GO:0034475
Synonyms: U4 snRNA 3' end processing
Parent terms: is a snRNA 3'-end processing
